Gene set: Sickle cell anemia
Species: Homo sapiens
Database: Enrichr library Jensen DISEASES
Set type: genes associated with a disease
Resource: http://diseases.jensenlab.org/

Genes (33):
- ADIRF (adipogenesis regulatory factor)
- BCL11A (BCL11 transcription factor A)
- BTNL2 (butyrophilin like 2)
- EPB41 (erythrocyte membrane protein band 4.1)
- EPO (erythropoietin)
- F3 (coagulation factor III, tissue factor)
- FABP9 (fatty acid binding protein 9)
- FYB1 (FYN binding protein 1)
- HAO2 (hydroxyacid oxidase 2)
- HBA1 (hemoglobin subunit alpha 1)
- HBA2 (hemoglobin subunit alpha 2)
- HBB (hemoglobin subunit beta)
- HBD (hemoglobin subunit delta)
- HBE1 (hemoglobin subunit epsilon 1)
- HBG1 (hemoglobin subunit gamma 1)
- HBG2 (hemoglobin subunit gamma 2)
- HBS1L (HBS1 like translational GTPase)
- HNRNPUL2 (heterogeneous nuclear ribonucleoprotein U like 2)
- KCNN4 (potassium calcium-activated channel subfamily N member 4)
- KLF1 (KLF transcription factor 1)
- MICAL3 (microtubule associated monooxygenase, calponin and LIM domain containing 3)
- MIPEP (mitochondrial intermediate peptidase)
- OR51B2 (olfactory receptor family 51 subfamily B member 2)
- OR51B4 (olfactory receptor family 51 subfamily B member 4)
- OR51B5 (olfactory receptor family 51 subfamily B member 5)
- OR51B6 (olfactory receptor family 51 subfamily B member 6)
- PPAN (peter pan homolog)
- SCN2A (sodium voltage-gated channel alpha subunit 2)
- SLC12A4 (solute carrier family 12 member 4)
- TOR2A (torsin family 2 member A)
- UGT1A1 (UDP glucuronosyltransferase family 1 member A1)
- UGT1A6 (UDP glucuronosyltransferase family 1 member A6)
- VCAM1 (vascular cell adhesion molecule 1)
